# GOBP_RESPONSE_TO_METHYLGLYOXAL

Organism: Mus musculus
Source: MSigDB 2026.2.Mm, GO biological process

response to methylglyoxal

Members (7):
Gatd1, Glo1, Hagh, Haghl, Park7, Pnkd, Sin3a

Exact source: GO:0051595
